GO term: protein-membrane adaptor activity
Species: Caenorhabditis elegans
Database: Gene Ontology annotations
Description: The binding activity of a molecule that brings together a protein or a protein complex with a membrane, either via membrane lipid binding or by interacting with a membrane protein, to establish or maintain the localization of the protein, protein complex or organelle.
Identifier: GO:0043495
Synonyms: protein membrane adaptor; protein membrane adaptor activity
Parent terms: is a protein-macromolecule adaptor activity
Child terms with annotated genes: cytoskeletal protein-membrane anchor activity (8)
Aspect: molecular function
Evidence codes: IBA biological aspect of ancestor; IDA direct assay; IEA electronic annotation; IPI physical interaction

Genes annotated directly (3):
- goa-1 (Guanine nucleotide-binding protein G(o) subunit alpha): enables, IPI with gpr-1 PMID:12750478
- nrfl-1 (Na(+)/H(+) exchange regulatory cofactor-like protein nrfl-1): enables, IDA PMID:22916205; IBA
- rpy-1 (43 kDa receptor-associated protein of the synapse homolog): enables, IEA

Genes annotated directly: enables, IBA (23):
- algn-14 (UDP-N-acetylglucosamine transferase subunit ALG14)
- atg-16.1 (Autophagic-related protein 16.1)
- atg-16.2 (Autophagic-related protein 16.2)
- atg-2 (Autophagy-related protein 2)
- C14A4.8 (Major sperm protein)
- epg-8 (MRG domain-containing protein)
- F42G2.5 (Major sperm protein)
- F54H5.3 (Major sperm protein)
- F58E6.5 (Major sperm protein)
- lmtr-2 (Ragulator complex protein LAMTOR2 homolog)
- nab-1 (Neurabin-1)
- osm-10 (Major sperm protein)
- rgs-5 (RGS domain-containing protein;Regulator of G-protein signaling rgs-5)
- sec-16A.1 (Protein transport protein sec-16A.1)
- sec-16A.2 (Protein transport protein sec16)
- sun-1 (Sun domain-containing protein 1)
- unc-84 (Nuclear migration and anchoring protein unc-84)
- vpr-1 (Major sperm protein)
- vps-41 (Vacuolar protein sorting-associated protein 41 homolog)
- vps-8 (Vacuolar protein sorting-associated protein 8 central domain-containing protein;Vps8 domain-containing protein)
- wrb-1 (Guided entry of tail-anchored proteins factor 1)
- Y38F2AR.10 (Major sperm protein)
- ZC196.2 (Major sperm protein)

Further genes annotated to more specific terms (8):
arp-1, dnc-2, F01G10.5, F42C5.9, H05L14.3, hipr-1, lin-5, tag-138
